# GCAUGAC

Organism: Homo sapiens
Source: miEAA, miRBase Seed family mature

microRNAs (2):
hsa-miR-6076, hsa-miR-6797-3p
